Set: 18395814-Table1a
Species: Homo sapiens
Database: Harmonizome dataset GeneSigDB Published Gene Signatures
Study: PMID:18395814
Link: http://genesigdb.org/genesigdb/signaturedetail.jsp?signatureId=18395814-Table1a
Set type: PubMedID
Association: gene-PubMedID associations by PubMedID of publication reporting gene signature
Measurement: association by data aggregation

Genes (45):
NT5C2, EEF1A1, CRK, REL, PCBP2, ZNF141, DIAPH1, KIF1B, UBA52, SCN11A, CREB5, ACADVL, PABPC1, PPID, RPL27, ZKSCAN1, CYB5R1, CIB1, ZNF211, RPS9, MBD3, S100P, PDE6B, GPI, RPL39,
ACOX3, SELL, CYP51A1, VCL, RPSA, TRAF5, GTF2H2, FKBP1A, ZNF254, CASP1, ZNF91, NME6, RPL19, MKRN1, MRPL36, MYL6, MED6, ETFA, SEMA3C, SNAP23P1
